Leptonycteris curasoae: curated Gene Ontology annotations
Source: UniProt-GOA
Evidence codes: ISS sequence or structural similarity

mitochondrial inner membrane (cellular component, GO:0005743)
- MT-CYB (Cytochrome b): located in, ISS
